Organism: Xenopus tropicalis
Source: Alliance of Genome Resources disease annotations
Evidence codes: IEA electronic annotation

Associated genes (1):
- rdx (radixin): implicated via orthology, IEA based on RDX (Hsa)

Disease: autosomal recessive nonsyndromic deafness 24
An autosomal recessive nonsyndromic deafness that is characterized by prelingual onset with severe to profound, stable hearing loss and has material basis in mutation in the RDX gene on chromosome 11q22.
Identifier: DOID:0110482
Synonyms: autosomal recessive deafness 24; AUTOSOMAL RECESSIVE NONSYNDROMIC HEARING LOSS 24; DFNB24; RDX-RELATED CONDITION
Parent terms: is a autosomal recessive nonsyndromic deafness
